# regulation of neuron apoptotic process

Organism: Xenopus tropicalis
Source: Gene Ontology annotations
Aspect: biological process
Evidence codes: IBA biological aspect of ancestor; IEA electronic annotation

Any process that modulates the occurrence or rate of cell death by apoptotic process in neurons.

Genes annotated directly (2):
- bax (BCL2-associated X protein): acts upstream of or within, IEA
- pcsk9 (proprotein convertase subtilisin/kexin type 9): acts upstream of or within, IEA

Genes annotated directly: involved in, IBA (4):
- egln3 (egl-9 family hypoxia-inducible factor 3)
- egln2 (egl-9 family hypoxia-inducible factor 2)
- sigmar1 (sigma non-opioid intracellular receptor 1)
- egln1 (egl-9 family hypoxia-inducible factor 1)

Further genes annotated to more specific terms (27):
- fbxw7 (F-box and WD repeat domain containing 7)
- gsk3b (glycogen synthase kinase 3 beta)
- tmbim1 (transmembrane BAX inhibitor motif containing 1)
- foxb1 (forkhead box B1)
- ppip5k1 (diphosphoinositol pentakisphosphate kinase 1)
- gsk3a (glycogen synthase kinase 3 alpha)
- clcf1 (cardiotrophin like cytokine factor 1)
- grina (glutamate ionotropic receptor NMDA type subunit associated protein 1)
- ngf (nerve growth factor)
- crlf1 (cytokine receptor-like factor 1)
- tfap2b (transcription factor AP-2 beta)
- agap2 (ArfGAP with GTPase domain, ankyrin repeat and PH domain 2)
- casp6 (caspase 6)
- cntf (ciliary neurotrophic factor)
- ntf4 (neurotrophin 4)
- XB5812047 (provisional ortholog of caspase 7)
- faim2 (Fas apoptotic inhibitory molecule 2)
- pawr (PRKC, apoptosis, WT1, regulator)
- rilpl1 (Rab interacting lysosomal protein-like 1)
- ndnf (neuron-derived neurotrophic factor)
- vstm2l (V-set and transmembrane domain containing 2 like)
- mcl1 (MCL1, BCL2 family apoptosis regulator)
- casp3.2 (caspase 3, gene 2)
- casp9 (caspase 9)
- casp7 (caspase 7)
- bdnf (brain-derived neurotrophic factor)
- retreg1 (reticulophagy regulator 1)

Identifier: GO:0043523
Synonyms: regulation of apoptosis of neuronal cells; regulation of apoptosis of neurons; regulation of neuron programmed cell death; regulation of neuronal cell programmed cell death; regulation of programmed cell death of neuronal cells; regulation of programmed cell death, neurons
Parent terms: is a regulation of apoptotic process
Regulates: regulates neuron apoptotic process
Child terms with annotated genes: negative regulation of neuron apoptotic process (15); positive regulation of neuron apoptotic process (13); regulation of oxidative stress-induced neuron intrinsic apoptotic signaling pathway (1)
